Disease: Chromosome 17 Deletion
Species: Rattus norvegicus
Database: Rat Genome Database disease ontology annotations
Identifier: DOID:9001626
Synonyms: 17p- syndrome; chromosome 17p deletion syndrome; Deletion 17p Syndrome; interstitial deletion 17p; partial monosomy 17p
Parent terms: is a chromosomal deletion syndrome
Evidence codes: ISO sequence orthology

Genes annotated directly (2):
- Kansl1 (KAT8 regulatory NSL complex subunit 1): ISO from CTD PMID:22544363
- Tp53 (tumor protein p53): ISO from CTD PMID:14961032
